Organism: Homo sapiens
Source: Enrichr library PFOCR Pathways 2023
Set type: genes read from a pathway figure of a published paper
Resource: https://pfocr.wikipathways.org/

Genes (10):
- CGAS (cyclic GMP-AMP synthase)
- IRF3 (interferon regulatory factor 3)
- LATS1 (large tumor suppressor kinase 1)
- LATS2 (large tumor suppressor kinase 2)
- MAVS (mitochondrial antiviral signaling protein)
- MST1 (macrophage stimulating 1)
- MYD88 (MYD88 innate immune signal transduction adaptor)
- TAFAZZIN (tafazzin, phospholipid-lysophospholipid transacylase)
- TBK1 (TANK binding kinase 1)
- TRAF3 (TNF receptor associated factor 3)

Gene list: PMC7417304 F3
Study: PMC7417304
